alpha-beta T cell lineage commitment (GO:0002363)
Rattus norvegicus, miEAA, GO Annotations indirect mature

microRNAs (2):
rno-miR-133a-5p, rno-miR-141-3p
